Gene set: Monoamine oxidase A deficiency ORPHA:3057
Species: Homo sapiens
Database: Enrichr library Orphanet Augmented 2021
Set type: genes associated with a disease
Resource: http://www.orphadata.org/

Genes (101):
ACE2, ACOX2, ADCY6, ADGRF5, AMOTL2, ARHGEF37, ATP1B1, AZGP1, BCAR1, BTC, C11orf52, CADPS2, CD276, CDC42BPA, CDC42EP4, CDS1, CLDN12, COBL, CPE, CTNND1, CYP39A1, CYP4X1, DAB2IP, DDAH1, DENND2B,
DOCK1, EFNA1, EGFR, EPAS1, EPB41L1, EPB41L4B, ERRFI1, FKBP9, FNBP1L, GALNT18, GAREM1, GNA11, GNG12, GPX3, KIAA1217, KITLG, LAMA3, LAMB2, LIFR, LIMCH1, LRATD1, LRIG3, LRP11, MAGI1, MAL2,
MAOA, MAOB, MPDZ, MTARC2, MTUS1, MYH14, MYO1B, NCKAP1, NFIB, NHSL3, PARD3B, PCDH1, PLEKHA6, PLPP3, PLSCR4, PPIC, PPP2CB, PRRG1, PTGFRN, PTGR1, PTPN21, PTPRF, RAPH1, RNF128, S100A16,
SCARB2, SDC4, SELENOP, SEPTIN10, SERPINA3, SH3BP4, SH3D19, SLC44A3, SLC7A2, SNX7, SOWAHB, SYT7, TCIM, TEAD1, THRB, TIMP3, TJP1, TMEM37, TMEM54, TNFRSF21, TSPAN8, UNC13B, VWA1, WASL, YAP1,
ZNF112
